# cellular response to cAMP (GO:0071320)

Organism: Rattus norvegicus
Source: miEAA, GO Annotations indirect mature

microRNAs (12):
- rno-miR-214-3p
- rno-miR-378a-5p
- rno-miR-543-5p
- rno-miR-378a-3p
- rno-miR-1-3p
- rno-miR-290
- rno-miR-98-5p
- rno-miR-133a-3p
- rno-miR-25-3p
- rno-miR-92b-3p
- rno-miR-26b-5p
- rno-miR-195-5p
